cysteine-type carboxypeptidase activity
Xenopus laevis, Gene Ontology annotations

Catalysis of the hydrolysis of a single C-terminal amino acid residue from a polypeptide chain by a mechanism in which the sulfhydryl group of a cysteine residue at the active center acts as a nucleophile.

Identifier: GO:0016807
Parent terms: is a carboxypeptidase activity; is a cysteine-type exopeptidase activity
Aspect: molecular function
Evidence codes: IEA electronic annotation

Genes annotated directly (2):
- ctsz.L (cathepsin Z L homeolog): enables, IEA
- ctsz.S (cathepsin Z S homeolog): enables, IEA
